Periauricular skin pits
Homo sapiens, Human Phenotype Ontology gene annotations

Benign congenital lesions of the periauricular soft tissue consisting of a blind-ending narrow tube or pit.

Identifier: HP:0100277
Synonyms: Periauricular earpits; Periauricular fistulas; Periauricular pits; Periauricular sinus; Pits around the ear
Parent terms: is a Abnormal periauricular region morphology; is a Skin pit
Child terms with annotated genes: Postauricular pit (3); Preauricular pit (67); Supraauricular pit (1)

Genes with this phenotype in their diseases (5):
- AUTS2 (activator of transcription and developmental regulator AUTS2): Autism spectrum disorder due to AUTS2 deficiency (ORPHA:352490, occasional)
- EDN1 (endothelin 1): Auriculocondylar syndrome (ORPHA:137888, frequent)
- GNAI3 (G protein subunit alpha i3): Auriculocondylar syndrome (ORPHA:137888, frequent)
- LRP1 (LDL receptor related protein 1): Atrophoderma vermiculata (ORPHA:79100, frequent)
- PLCB4 (phospholipase C beta 4): Auriculocondylar syndrome (ORPHA:137888, frequent)

Further genes annotated to more specific terms (68):
- FLNA (filamin A)
- ZFPM2 (zinc finger protein, FOG family member 2)
- MED16 (mediator complex subunit 16)
- SIX1 (SIX homeobox 1)
- KCNJ2 (potassium inwardly rectifying channel subfamily J member 2)
- MID1 (midline 1)
- TFAP2A (transcription factor AP-2 alpha)
- SYK (spleen associated tyrosine kinase)
- EIF2AK3 (eukaryotic translation initiation factor 2 alpha kinase 3)
- GATA5 (GATA binding protein 5)
- ZNF462 (zinc finger protein 462)
- GSC (goosecoid homeobox)
- FGFRL1 (fibroblast growth factor receptor like 1)
- TRPM3 (transient receptor potential cation channel subfamily M member 3)
- HK1 (hexokinase 1)
- DICER1 (dicer 1, ribonuclease III)
- WHCR (Wolf-Hirschhorn syndrome)
- MITF (melanocyte inducing transcription factor)
- JAG1 (jagged canonical Notch ligand 1)
- B3GLCT (beta 3-glucosyltransferase)
- GJA5 (gap junction protein alpha 5)
- NSD2 (nuclear receptor binding SET domain protein 2)
- TBX1 (T-box transcription factor 1)
- WBP11 (WW domain binding protein 11)
- GATA6 (GATA binding protein 6)
- NELFA (negative elongation factor complex member A)
- CPLX1 (complexin 1)
- XYLT2 (xylosyltransferase 2)
- STAG2 (STAG2 cohesin complex component)
- KMT2D (lysine methyltransferase 2D)
- LETM1 (leucine zipper and EF-hand containing transmembrane protein 1)
- UBE2A (ubiquitin conjugating enzyme E2 A)
- GPC3 (glypican 3)
- BRPF1 (bromodomain and PHD finger containing 1)
- KDM6A (lysine demethylase 6A)
- SIX5 (SIX homeobox 5)
- SEPHS1 (selenophosphate synthetase 1)
- PAX1 (paired box 1)
- GDF1 (growth differentiation factor 1)
- H4C9 (H4 clustered histone 9)
- CITED2 (Cbp/p300 interacting transactivator with ED-rich tail 2)
- NPHP3 (nephrocystin 3)
- PIGG (phosphatidylinositol glycan anchor biosynthesis class G (EMM blood group))
- FRYL (FRY like transcription coactivator)
- CRELD1 (CRELD disulfide isomerase 1)
- PPP2R3C (protein phosphatase 2 regulatory subunit B''gamma)
- SPECC1L (sperm antigen with calponin homology and coiled-coil domains 1 like)
- SETD5 (SET domain containing 5)
- PPP1CB (protein phosphatase 1 catalytic subunit beta)
- ANK1 (ankyrin 1)
- CTBP1 (C-terminal binding protein 1)
- POLR1D (RNA polymerase I and III subunit D)
- SALL1 (spalt like transcription factor 1)
- GATA4 (GATA binding protein 4)
- FGFR2 (fibroblast growth factor receptor 2)
- FBXO11 (F-box protein 11)
- RAB23 (RAB23, member RAS oncogene family)
- NKX2-5 (NK2 homeobox 5)
- KAT6A (lysine acetyltransferase 6A)
- EDNRA (endothelin receptor type A)
- FLT4 (fms related receptor tyrosine kinase 4)
- HYAL2 (hyaluronidase 2)
- HNRNPK (heterogeneous nuclear ribonucleoprotein K)
- RERE (arginine-glutamic acid dipeptide repeats)
- NKX2-6 (NK2 homeobox 6)
- MED12 (mediator complex subunit 12)
- KDR (kinase insert domain receptor)
- EYA1 (EYA transcriptional coactivator and phosphatase 1)
